PGPEP1
Homo sapiens, miEAA, miRTarBase mature

microRNAs (136):
- hsa-miR-6825-5p
- hsa-miR-548s
- hsa-miR-4525
- hsa-miR-6866-5p
- hsa-miR-592
- hsa-miR-6751-5p
- hsa-miR-6823-5p
- hsa-miR-221-3p
- hsa-miR-129-5p
- hsa-miR-367-3p
- hsa-miR-219a-2-3p
- hsa-miR-6780a-5p
- hsa-miR-19b-1-5p
- hsa-miR-3689d
- hsa-miR-3929
- hsa-miR-30b-3p
- hsa-miR-6799-5p
- hsa-miR-363-3p
- hsa-miR-4723-5p
- hsa-miR-25-3p
- hsa-miR-30c-5p
- hsa-miR-6740-5p
- hsa-miR-193b-5p
- hsa-miR-5572
- hsa-miR-7109-5p
- hsa-miR-485-5p
- hsa-miR-3672
- hsa-miR-876-5p
- hsa-miR-3149
- hsa-miR-32-5p
- hsa-miR-30d-5p
- hsa-miR-6885-3p
- hsa-miR-4722-5p
- hsa-miR-7847-3p
- hsa-miR-4728-5p
- hsa-miR-6854-5p
- hsa-miR-6884-5p
- hsa-miR-6880-5p
- hsa-miR-4763-3p
- hsa-miR-4716-3p
- hsa-miR-4797-5p
- hsa-miR-6771-3p
- hsa-miR-3167
- hsa-miR-30c-1-3p
- hsa-miR-6808-5p
- hsa-miR-1343-5p
- hsa-miR-5698
- hsa-miR-6081
- hsa-miR-6086
- hsa-miR-411-5p
- hsa-miR-939-5p
- hsa-miR-3122
- hsa-miR-1273h-5p
- hsa-miR-590-3p
- hsa-miR-222-3p
- hsa-miR-4649-3p
- hsa-miR-940
- hsa-miR-6849-3p
- hsa-miR-1228-3p
- hsa-miR-3689b-3p
- hsa-miR-6513-5p
- hsa-miR-30e-5p
- hsa-miR-92a-3p
- hsa-miR-7106-5p
- hsa-miR-5007-5p
- hsa-miR-19b-2-5p
- hsa-miR-7977
- hsa-miR-4286
- hsa-miR-6779-5p
- hsa-miR-7160-5p
- hsa-miR-377-5p
- hsa-miR-6819-5p
- hsa-miR-30a-5p
- hsa-miR-4325
- hsa-miR-450a-2-3p
- hsa-miR-3689c
- hsa-miR-6883-5p
- hsa-miR-6499-3p
- hsa-miR-122-3p
- hsa-miR-4524a-3p
- hsa-miR-6890-5p
- hsa-miR-498-5p
- hsa-miR-4537
- hsa-miR-6134
- hsa-miR-30c-2-3p
- hsa-miR-30b-5p
- hsa-miR-197-3p
- hsa-miR-6879-3p
- hsa-miR-6870-5p
- hsa-miR-6831-3p
- hsa-miR-6788-5p
- hsa-miR-149-3p
- hsa-miR-3913-5p
- hsa-miR-4478
- hsa-miR-4260
- hsa-miR-6840-3p
- hsa-miR-7703
- hsa-miR-665
- hsa-miR-342-3p
- hsa-miR-3190-5p
- hsa-miR-5010-5p
- hsa-miR-6851-5p
- hsa-miR-6893-5p
- hsa-miR-1275
- hsa-miR-887-5p
- hsa-miR-6855-5p
- hsa-miR-3689a-3p
- hsa-miR-455-3p
- hsa-miR-4768-3p
- hsa-miR-19a-5p
- hsa-miR-3170
- hsa-miR-7111-5p
- hsa-miR-4775
- hsa-miR-6864-3p
- hsa-miR-6794-5p
- hsa-miR-924
- hsa-miR-6785-5p
- hsa-miR-1207-5p
- hsa-miR-597-5p
- hsa-miR-1827
- hsa-miR-450a-1-3p
- hsa-miR-6516-5p
- hsa-miR-6832-5p
- hsa-miR-4665-5p
- hsa-miR-8055
- hsa-miR-3926
- hsa-miR-383-3p
- hsa-miR-6729-3p
- hsa-miR-6812-5p
- hsa-miR-92b-3p
- hsa-miR-6803-5p
- hsa-miR-4735-5p
- hsa-miR-6737-5p
- hsa-miR-431-5p
- hsa-miR-625-5p
- hsa-miR-610
